# lactone catabolic process

Organism: Bos taurus
Source: Gene Ontology annotations
Aspect: biological process
Evidence codes: IBA biological aspect of ancestor

The chemical reactions and pathways resulting in the breakdown of lactone.

Genes annotated directly (1):
- PON2 (paraoxonase 2): involved in, IBA

Identifier: GO:1901335
Synonyms: lactone breakdown; lactone catabolism; lactone degradation
Parent terms: is a catabolic process; is a lactone metabolic process
